Organism: Homo sapiens
Source: Enrichr library Rummagene kinases
Set type: gene sets mined from supplementary tables of open-access papers
Resource: https://rummagene.com/

Genes (99):
- ACSL3 (acyl-CoA synthetase long chain family member 3)
- AKT3 (AKT serine/threonine kinase 3)
- ANKS1A (ankyrin repeat and sterile alpha motif domain containing 1A)
- ARHGAP26 (Rho GTPase activating protein 26)
- ARRDC2 (arrestin domain containing 2)
- ATOH8 (atonal bHLH transcription factor 8)
- ATP1A1 (ATPase Na+/K+ transporting subunit alpha 1)
- ATP7B (ATPase copper transporting beta)
- BAIAP2 (BAR/IMD domain containing adaptor protein 2)
- BID (BH3 interacting domain death agonist)
- CA4 (carbonic anhydrase 4)
- CACNB4 (calcium voltage-gated channel auxiliary subunit beta 4)
- CCND3 (cyclin D3)
- CDA (cytidine deaminase)
- CDK14 (cyclin dependent kinase 14)
- CERK (ceramide kinase)
- CLMN (calmin)
- COL25A1 (collagen type XXV alpha 1 chain)
- CORO2B (coronin 2B)
- CREB5 (cAMP responsive element binding protein 5)
- CSRNP1 (cysteine and serine rich nuclear protein 1)
- CTDSPL (CTD small phosphatase like)
- DDIT4 (DNA damage inducible transcript 4)
- DENND3 (DENN domain containing 3)
- DNAI4 (dynein axonemal intermediate chain 4)
- DOCK9 (dedicator of cytokinesis 9)
- DSCAML1 (DS cell adhesion molecule like 1)
- DYNC2I1 (dynein 2 intermediate chain 1)
- EEF1A2 (eukaryotic translation elongation factor 1 alpha 2)
- EGFR (epidermal growth factor receptor)
- ELMO1 (engulfment and cell motility 1)
- EPB41L5 (erythrocyte membrane protein band 4.1 like 5)
- ESYT2 (extended synaptotagmin 2)
- F2RL3 (F2R like thrombin or trypsin receptor 3)
- FKBP5 (FKBP prolyl isomerase 5)
- GALNT18 (polypeptide N-acetylgalactosaminyltransferase 18)
- GGT5 (gamma-glutamyltransferase 5)
- GRAMD4 (GRAM domain containing 4)
- GRB10 (growth factor receptor bound protein 10)
- HPCAL1 (hippocalcin like 1)
- IFNGR1 (interferon gamma receptor 1)
- IGSF9B (immunoglobulin superfamily member 9B)
- IMPDH1 (inosine monophosphate dehydrogenase 1)
- ITGA5 (integrin subunit alpha 5)
- KCNB1 (potassium voltage-gated channel subfamily B member 1)
- KIAA1549 (KIAA1549)
- KLF12 (KLF transcription factor 12)
- KLF9 (KLF transcription factor 9)
- LDLRAD4 (low density lipoprotein receptor class A domain containing 4)
- LMBR1 (limb development membrane protein 1)
- LPL (lipoprotein lipase)
- LRRC8A (leucine rich repeat containing 8 VRAC subunit A)
- LSS (lanosterol synthase)
- MINDY2 (MINDY lysine 48 deubiquitinase 2)
- MT1X (metallothionein 1X)
- MT2A (metallothionein 2A)
- MTUS1 (microtubule associated scaffold protein 1)
- NAV2 (neuron navigator 2)
- NCKIPSD (NCK interacting protein with SH3 domain)
- NETO1 (neuropilin and tolloid like 1)
- NINJ2 (ninjurin 2)
- NPPA (natriuretic peptide A)
- NPPB (natriuretic peptide B)
- OTUD7A (OTU deubiquitinase 7A)
- PARD3B (par-3 family cell polarity regulator beta)
- PDZD2 (PDZ domain containing 2)
- PER1 (period circadian regulator 1)
- PIP5K1C (phosphatidylinositol-4-phosphate 5-kinase type 1 gamma)
- PKD1 (polycystin 1, transient receptor potential channel interacting)
- PNMT (phenylethanolamine N-methyltransferase)
- PRKX (protein kinase cAMP-dependent X-linked catalytic subunit)
- PRKY (protein kinase Y-linked (pseudogene))
- RASL10A (RAS like family 10 member A)
- RNF115 (ring finger protein 115)
- RPGR (retinitis pigmentosa GTPase regulator)
- RYBP (RING1 and YY1 binding protein)
- SEPTIN9 (septin 9)
- SERPINE1 (serpin family E member 1)
- SH3BGRL2 (SH3 domain binding glutamate rich protein like 2)
- SH3RF3 (SH3 domain containing ring finger 3)
- SLC25A29 (solute carrier family 25 member 29)
- SMARCA2 (SWI/SNF related BAF chromatin remodeling complex subunit ATPase 2)
- SNTG2 (syntrophin gamma 2)
- SPRED2 (sprouty related EVH1 domain containing 2)
- STARD3 (StAR related lipid transfer domain containing 3)
- STK39 (serine/threonine kinase 39)
- TAFA5 (TAFA chemokine like family member 5)
- TAMALIN (trafficking regulator and scaffold protein tamalin)
- TBCD (tubulin folding cofactor D)
- TMCC3 (transmembrane and coiled-coil domain family 3)
- TMEM233 (transmembrane protein 233)
- TNNT3 (troponin T3, fast skeletal type)
- TSC22D3 (TSC22 domain family member 3)
- UMODL1 (uromodulin like 1)
- WDR47 (WD repeat domain 47)
- ZBTB16 (zinc finger and BTB domain containing 16)
- ZBTB8A (zinc finger and BTB domain containing 8A)
- ZDHHC11 (zDHHC palmitoyltransferase 11)
- ZDHHC11B (zDHHC palmitoyltransferase 11B (putative))

Set: PMC9528698-NIHMS1835045-supplement-Supp Table 32.xlsx-TTN control-Gene TTN
Study: PMC9528698
